Pgr (progesterone receptor)
Rattus norvegicus, TFLink, small- and large-scale evidence

Targets (1109):
Dcaf13 Abcf3 Nup43 Zdhhc16 Osgepl1 Dnajc14 Ttll13 Tspyl2 Vamp4 RT1-Db1 Lss Aph1a Chmp7 Hat1 Lgals9 Anapc4 Egln2 Atp7b Cstf3 Abhd17c Pdp1 Glud1 Tmbim1 Smim8 Ube3c
Ggt7 Clcn3 Wwc2 Crybg2 Kdm1a Zc3h18 Lyplal1 Mgat1 Hes1 Rdh16 Plekhf2 Erc1 Ptpn4 Fam168a Fgfr2 Ifrd2 Pkmyt1 Dpy19l4 H4c2 Arl2bp Fam177a1 Faap100 Rgs19 Wnt1 Esyt2
Gins1 Chd2 Ncapg2 Aurkb Cd4 Clptm1 Cebpd Ola1 Myrf RT1-N3 Rffl Isy1 Sacm1l Eps15l1 Myo5c Nrdc Dnaja1 Tmem250 Ipp Osgin2 Arfgap1 Ubxn1 Atp9b Rgma Dclk1
Pcf11 Efcab11 Taf7l Rara Scnn1a Lyrm9 Kxd1 Napepld Zcchc2 Aasdhppt Osbpl1a Rxrb Psmb9 Wfs1 Sptb Dctpp1 Fbxo45 Fxr2 Pdia3 Mrpl47 Lipt1 Armh1 Gprc5a Hsd17b7 Xrcc6
Tesk1 Prag1 Pdia6 Naa30 Actb Arf4 Pkig Ppip5k2 Frmd6 Cables2 Timcc LOC102555635 Dync1i2 Rbm48 Kansl3 Rabggta Zftraf1 Atp6v1c1 Rps15a Fdps Pnma1 Pnmt Rft1 Ppp1r2l1 Rad17
Hey2 Slc7a1 Adss1 Casp9 Cyp1b1 Emc3 Stkld1 Herpud2 Vegfa Shld2 Adat2 Plekhb2 Sdf2l1 H1f1 Znhit2 R3hdm1 Sult1a1 Hspa5 Ccdc163 Calr Zer1 Ccne1 Nlgn2 Atic Dcaf12
Snx5 Mkrn2 Atat1 Zfp212 Pex10 Rapsn Poc5 Impa1 Ap3d1 Spata33 Vdac3 Neurl4 Rcan1 Akip1 Cpt2 Ppp1r12b Mms19 Rimoc1 Rell1 Per2 Rgp1 Psmc6 Dnaaf1 Smpd3 Rapgef2
Dhps Kcnj4 Cblb Srsf1 RT1-M3-1 Picalm Ppp3r1 Fth1 Trib1 Ero1a Copg1 Ppp3cc RT1-DOb Taf4b Fem1c Ddhd2 Tmem50a C9h6orf132 Rab5if Cenpf Sgpp1 Mapk8 C19h16orf46 Marchf8 Agl
Rbm15b Ybx1 Arrdc3 Cdk10 Prps1l3 Tmem177 Hint2 Nasp Pxn Bcap29 Tprg1l Ints10 Enpp5 RT1-CE16 Exosc1 Ctsa Tmem115 Scamp3 Snx18 Ifnlr1 Ppp1cc Lpcat3 Rprml Itgb1 Unk
Polg Rabgap1l Klf11 Mterf1 Gpr155 Sorcs2 Arpc4 Nfix Crbn Cldn8 Mt2 Atad3a Letmd1 Dtymk Cab39l Serbp1 Lrp1 Rpl27 Tom1 Ren Slc39a2 Dnajb2 Cyp46a1 Srpk1 Atp6v0b
Eif2ak3 Stag2 Plekhg2 Gale Shank2 Elob Cnpy3 Micu2 Atl2 Csgalnact2 Cdpf1 Cbfa2t2 Qki Trnt1 Cks2 Mfsd14a Nme1 C19h1orf198 Elp3 Slc26a2 Tcam1 P4hb Catsper2 Snx11 Nkpd1
Capn8 Tbc1d4 Mapre1 Chp1 Fhip1a Tpk1 Nxpe3 Znfx1 Gba2 Calm3 Sde2 Ppp6r3 Spring1 Casp2 Exd1 Sbk1 Stard10 B2m Pithd1 Zfp346 Pdpk1 Pgrmc2 Nup133 Ddit4 Nucb1
Hexa Cnppd1 Ctla2a Golga1 Psmd3 Llgl2 Cul3 Aspscr1 Lsm14a Daglb Pabir1 Rbm18 Shpk Serpine1 Srxn1 Slc4a7 Rab11a Anapc2 RT1-CE10 Arl13b Zfp513 Cfap276 Slx4ip Coq8a As3mt
Arrb2 Ankle2 Sox12 Pacrgl Dlx4 Pkn2 Rab11fip5 Aff1 Tcp11l1 Per3 Trim26 RT1-CE5 Stard4 Ell2 Tpp1 Atg4b Usp53 Rnf7 Nphp1 Rpl19 Polr1d Pnkd Gfpt1 Epg5 Gtf3a
Gpr180 Ndufb5 Zfyve27 Hnrnpul2 Msi2 Slc39a7 Hnrnpu Tmem60 Odad3 Phf20l1 C20h6orf136 Tex30 Gle1 Pde8a Hmgcr Coro1b Ltv1 Aco2 Insig1 Sav1 Cntrl Fmc1 Snx14 Kif1b C2h4orf46
Dmxl1 Tmem86a Gzf1 Cxxc4 Mns1 Vapb Usp2 Cib1 Coxfa4l3 Edem1 Ptges3 Phtf2 Efcab14 Adprs Ermp1 Fam133b Man2a1 Gin1 Lap3 Tbx3 Tbc1d31 Hdhd5 Vps37b Tmem158 Lamp1
Scrib Cyp4f6 Sgta Prpf4b Etnk2 Epha1 Sprtn Chka Pole4 Rbm8a Sbf2 Tpm4 Adnp Mkks Trim59 Notch3 Ap4m1 Smarca5 Nabp1 Ints3 Plekha1 Pkm Dnajc24 Usf3 Pcyt2
Ythdf3 Ankrd55 Kif11 Mrpl13 Prdm1 Parp6 Naa15 Aen Pacs2 Arfrp1 Tmem185b B4galt5 Mcm3 Or5b107 Smim14 Kdm5a Rab4b Adpgk Prxl2c Sqle Avl9 Pamr1 Nfx1 Ildr1 Vwa8
Pla2g15 Napg Ermard Atp13a5 Pym1 Mif4gd Tbc1d15 Akap11 Rpusd4 Ube2n Kifc1 B3galnt2 Hacd3 Bltp2 Utp15 Klhdc3 Psmd7 Mtmr3 Mapkbp1 Proser1 B4galt1 Derl1 Sesn3 Usp20 Calm1
Adrm1 Fkbpl Lrrc58 LOC100365958 Tmem41b Cdnf S100a11 Pitpnb Washc5 Bphl Rpl3 Csk Orc5 Sbsn Nt5c3a Cebpa Skic8 Ppl Rrp1 Cnot8 Smarcc2 Tap1 Cuedc2 Cdc42bpb Ndufb7
Mrpl23 Tcta Ppp4r3b Cnnm4 Abl2 Tp53bp2 Wdr53 Maml1 Ess2 Gatad2b Iftap Rnf10 Ccdc6 Brk1 Polr2d Tmed7 Tex261 Cycs Rfxank Etf1 Rps28 Aars1 Camkk1 Rnase4 Lsm14b
Aco1 Mia2 C10h17orf58 Ppa1 Ppp3ca Slc44a2 Rps11 Fah Srebf2 Nle1 Stim2 Tia1 Endou Slc9a8 Them4 Ric8a Tfcp2 Cdk2ap1 Zrsr2-ps1 Lsm1 Eid1 Mrs2 Eif5a Bag3 Trabd
Nipsnap2 Phf5a Ddx10 Pclo Thnsl1 Gsto2 Zscan12 Nudt7 Coa7 Ttbk2 Larp7 Mtrr Ubr2 Polr3e Pum2 Kctd11 Fbxo42 Zbtb7a Zfp36 Cdc50a Bnip3 Exosc3 Lasp1 Nr4a2 Cabyr
Cox18 Tatdn2 Wrap73 Gtf2e2 Lyrm4 Pdcd4 Thbs1 Pnrc2 Ccdc92b Pex3 Emc10 Marchf5 Tada3 Tpm1 RT1-A1 Dvl1 Asns Parp2 Ankra2 Mark3 Cops7a Psme2 Arpc5 Eftud2 Ddx50
Atp5mf Rbm22 Map3k6 Junb Xrcc1 Dhx35 Lrrc61 Txnip Zmynd12 Relch Srm Desi1 Rgl1 Armc8 Tec Tmem181 Steap4 Pdss1 Secisbp2 Ctdp1 Uaca Hax1 Pgp Usp10 Fam220a
Pitrm1 C3h9orf78 Srrm1 Phldb3 Ndufs5 Micos10 Rnf39 Taf9 Dnaaf19 Secisbp2l Mmachc Tle4 Ccdc107 Diaph1 Cstf2t Zfand5 Spag9 Ubald2 Pten Acsbg3 Cdv3 Abhd12 Zfhx2 Fchsd1 Otulinl
F3 Cox5a H2az1 Sinhcaf Ppfibp2 Acss2 Atp2b1 St3gal5 Ctnnbip1 Amdhd2 Tcn2 Rpl13a Eif1a Fam168b Mapkap1 Cfap20 Cd2ap Cfap184 Nhlrc3 Eif4g2 Lcmt1 Ccng1 Pcmt1 Aldh3a2 Ostc
Mtfr1l Tmem53 Mgme1 Zbtb12 Tut7 Zgpat Pgam1 Utp3 Sec61a2 Oxr1 Actn4 Anapc5 Mrrf Pnisr Tmem167b Cdc73 Bnip3l Mrpl17 Kifap3 Dnajc11 Ccndbp1 Camsap1 Ndufa6 Rnf31 Ak6
Tbl3 Gpat4 Zc3h15 Arhgap9 Spred1 Usp6nl Mycbp2 Ywhae Cdkn1b RT1-Ba Tmem231 Foxo6 Ube3a Dcaf11 Bcar1 Epgn Ythdf1 Sar1a Plekha8 Acss3 Nup88 Cyb5b RT1-CE7 Crebl2 Mob3a
Irs2 Acadsb Pcid2 Tsc22d2 Prom2 Thumpd3 Csnk1a1 Gpcpd1 Atxn7l1 Phf3 Marchf7 Itpr1 Mdh2 Ntmt1 Mr1 Cdk5 Mafk Pop7 Mier2 Rwdd1 Nup93 Gstm2 Slc30a9 Cib2 Btn2a2
Haus5 Mccc1 C8h3orf18 Pex6 Dot1l Mettl26 Anks1a Mob1a Psma6 Arhgap26 Eef1akmt3 Trmt11 Atp6v0e2 Rbbp5 Lhpp Mob4 Clic4 Lrrc73 Prkab1 Dusp1 Man2c1 Luc7l1 Ndufs7 Phf12 Styxl1
Rpl30 Il1rap Pdxp Orc4 Tjp2 Srp19 Atf6 Adgrl1 Wsb1 Blm Smarca2 Duoxa1 Scaf4 Mnmip1 Aloxe3 Ank3 Sec11a Sptlc2 Chd3 Zfat Snx6 Dusp5 Wdr20 Pa2g4 Wdr18
Slc22a5 Ctdsp1 Ttc9c Xrcc5 Rps29 Rnf2 Stat3 Ttc9 Clk2 Cdkn1c Grhl2 Mib1 Supt4h1 Spata1 Stat2 Tmco4 Pabpc1 Inpp5k Brd10 Ssmem1 Nampt Hapstr1 Bmf Mipol1 Sh3bgrl2
Fam117b Rnpc3 Otud6b Psmb3 Colgalt1 Cd74 Lgals12 Mea1 Nedd4 Mybl1 Rab10 Clptm1l Klf5 Gcnt2 Prmt5 Rfx3 Mrpl45 Dorip1 Bag4 Tm9sf2 Mapk14 Calm2 Bcl7b Tada2b B4galt7
Sfi1 Ttc13 Usp31 Zdhhc17 Cyth2 Usp28 Rps21 Syvn1 Alg11 Tcof1 Pxk Ilf2 Sgo1 Rnft2 Pafah2 Nars2 Dpf2 Ssna1 RT1-A2 Fam13a Kctd20 Sucla2 Kifc2 Ndufv1 Psmb8
Klhl9 Cfl2 Rfx5 Styx Vcp Ranbp2 Usp46 Gemin7 Slc68a1 Cdan1 Cenpu Eri3 Hus1 Taco1 Ovol1 Fahd1 Prss22 Pdcd6 Tbc1d10c Nptn Kbtbd2 Ift54 Fars2 Suco Shb
Pex11b Tmed9 Tmem198b Ap5m1 Fbxl3 Drg1 Ccdc92 Naa40 Slc25a29 Marchf6 Ppp1ca Stoml1 Nsd1 Setd2 Vav2 Borcs8 Mmab Map3k13 Zfand1 Mtm1 Eif3j Zbtb10 Isca1 Nsmce2 Zfp213
Maco1 Sf1 Tsbp1 Klhl22 Izumo4 Sema3f Tsc22d1 Nsf Myh9 Chmp6 Mtdh Flot1 Cul4a Alpk1 Ipmk Prmt2 Lrpprc Kdsr Cnot11 Ctns Dvl3 Wipi1 Rnf152 Casd1 Gtf2a2
F2rl1 Mapkapk5 Coa6 Slc25a32 Ndrg1 St3gal1 Eif3b Tmem147 Gng5 Stag1 Pals1 Cav2 Camsap2 Nudt9 Ap1ar Cep78 Amotl2 Xbp1 RT1-Bb Garin5a Hspa14 Sec31a Kctd18 Siral1 Rsl1
Mllt1 Nrm Snx24 Mcoln1 Acy1 Med16 Fbxo21 Sptssa Tpt1 Atp5f1d Lsm11 Cobll1 P4ha2 Glb1l2 Ing3 Ankrd26 Rfc4 Calu Dusp6 Bod1l1 Vkorc1 Bet1l Slc35a5 Gpn3 Ddi2
E2f3 Clns1a Coprs Arhgef26 Tmem54 Srgap1 Thap4 Perp Tex2 Got1 Wasl Ddr1 Map1lc3b Odc1 Dynlt2 Mknk1 Ldlrap1 Il1r1 Gstm7 Hagh Plec Fzd1 Zc2hc1a Hmces Denr
Fam216a Gatb Phb1 Adss2 Mxd1 Mlec Mcur1 Fzr1 Ikzf5 Etfdh Eif4a1 Otud1 Zfp384 Tmem209 Tspyl5 Bbs2 Mxi1 Erlin1 RT1-CE4 Mblac2 Tm2d3 Fastkd3 Ndufa7 Macc1 Psmb2
Card14 Tars3 G3bp1 Gstm4 Klf2 Jak2 Baiap2 Lnx2 Gpi Vat1 Chmp1a Kat8 Vasp Ptges2 Pinlyp Ptbp3 Sdk2 Pex1 Dnlz Retreg2 Eif4enif1 Acbd5 Ubc Exoc6 Mtf2
Agfg2 Slc25a3 Xpo1 Pradc1 Rer1 Exoc5 Nvl Slc40a1 Tmem65 Mybl2 Surf4 Ddb2 C1h10orf143 Ubtd1 Arhgap39 Rps6ka1 Agps Rps12 Zmym6 Fdxr Enkur Rnf19a Ube2q1 Eva1c Fam98a
Ndufb2 Atg3 Mpv17l2 Cc2d1b Sod1 Agbl5 Plekha7 Msantd5 Park7
